ZNF90 (zinc finger protein 90)
Homo sapiens, ChEA3 tissue library, lymphatic

Content: genes co-expressed with the factor in samples of this tissue

Co-expressed genes (300):
RP1-182O16.1, NPM1P8, PTMAP2, RP11-1099M24.7, RP11-344H11.5, NACA4P, HMGB1P12, FSCN3, RPS15AP25, RP11-820K3.2, ATG10, HSP90AB6P, RP3-476K8.4, SEPTIN7P7, RPLP1P11, RP5-837J1.1, RP11-691N7.6, CTC-260F20.3, RP1-102G20.2, H3-5, RP11-208P4.1, CTD-2550O8.5, CARM1LP, HNRNPKP3, RPL10P1,
RP11-512F24.1, RPL21P135, GOLGA6L1, RP11-543E8.2, RPS23P7, RP3-510O8.3, RP11-123M21.2, AGPS-DT, RPL21P75, C2orf80, PIN4P1, DEGS2, RP4-775C13.1, CTC-661I16.2, PCMTD1P2, PABPC3, RP5-836E8.1, HSPD1P8, HMGB1P39, HSPD1P1, TCEA1P3, HMGB3P11, ZFAND6P1, RP11-666O2.5, HNRNPA1P46,
RP4-570O12.2, UBBP3, DSE, RP3-339A18.3, IGHVII-30-43, LIN28A, RPL39L, AC092638.2, RP11-864N7.2, CDV3P1, YWHAQP7, AP000619.6, RP3-417G15.1, RIOK3P1, AC019109.1, AC108039.1, RP11-42O15.2, RP11-153I24.5, RPS4XP20, RPS19, AC005363.9, AIMP1P1, MTND2P12, RAD9A, AP000568.2,
TMCO5B, HMGB1P21, RPL36A-HNRNPH2, NUCKS1P1, UBE2HP1, RP1-3E10.2, THAP12P2, RPL34, ACTBL2, BRD7P5, SNX6P1, CHCHD3P1, FRG2, RP11-359H3.1, AL928654.7, RP11-542E6.3, GS1-393G12.13, PCDHGA10, RP11-444B24.2, TARDBPP1, CACNG2, H2AC25, GFRAL, AC092569.2, AC073065.3,
RPSAP28, MICOS10-NBL1, RP11-566K19.12, ARMC10, RPS8P6, TRIM60, RP11-343B5.1, PPP1R2P5, DDTL, RP11-451M19.2, VPS35P1, AC012454.4, RPL7P54, WBP11P1, RBM22P2, MTATP6P14, ACTG1P9, RP11-265D20.1, BNIP3P37, RP11-54D18.2, SERBP1P3, CTD-2014N11.1, B3GNT6, RP3-406A7.3, AC009502.1,
RP11-777B9.4, RP11-809N15.3, RPSAP25, CTD-2122P11.1, BSND, RP11-310N16.1, AL354828.1, CTC-559E9.2, RP11-52I18.1, CHST5, NEUROD1, RP11-270M14.1, RP11-229A12.2, ATAD3C, HYPK, RP11-389O22.4, AC016712.2, C1DP2, CNOT6LP1, HMGB3P31, RP11-339B9.1, KRTAP7-1, OPHN1, RP11-147K6.2, RP11-87C12.2,
CTD-2186M15.1, CTC-539A10.7, RP11-473P24.2, RPL21P132, RP11-574M7.2, COX5BP1, RP3-340H11.2, RP1-146I3.1, PSMC1P8, DNAJC17, NUCLEOLINP2, RPS7P15, RPL5P8, AC005795.1, ENSAP1, GDPGP1, RP11-392C20.1, FAM133DP, CKS1BP5, RP11-331G2.6, ORC6, VDAC1P2, UBE2D3P1, FBXW10, SERBP1P6,
HSPD1P3, RP11-49K24.6, MTND4P30, CFAP107, CMB9-22P13.1, BFSP2, RP13-93L13.2, RP11-329A14.2, PMCHL1, CCDC122, FAM110D, UBE2NL, RP11-1084J3.1, SNRPD1, RPL21P42, RP11-43P5.1, BOLA2, NPM1P43, LDHBP1, RP11-163E9.1, TTC19, MGC2752, TERB1, TRIM16L, CTD-2290C23.2,
HSD17B13, LRRFIP1P1, IAPP, RPL34P34, AF131215.1, RHBG, RP11-758G22.1, COPS7B, RPS27AP3, RP11-430C1.2, RPL13AP6, XXBAC-BCX105G6.12, RPL21P66, MTFMT, RP11-744D14.1, RNASEK-C17orf49, SPINK9, PA2G4P2, RP11-558O12.1, RP11-690D19.1, MOG, RPL21P107, RPL17-C18orf32, UBE2Q2P10, KGD4,
RP4-803A2.1, RP11-490K7.1, HMGB3P7, AC114755.4, RP11-478H16.1, CNNM2, RP11-570G20.1, MPLKIP, AC093142.2, RP11-486A14.1, PTRHD1, RP11-503N18.5, C12orf43, RPS6P20, RP1-144F13.4, CFAP97D1, RIPPLY3, IGBP1P5, MKRN9P, RP11-209M4.1, TSLIG1, EIF5P1, RP3-455J7.3, RP11-7F17.1, NIFKP6,
AC006026.9, RP11-382D8.5, UBXN11, RPL17P1, RP11-829H16.2, RP3-393E18.1, CDHR4, RP11-2J18.1, DIRAS2, SETP1, PRR13P5, SEPTIN7P5, RP11-804H8.5, SAG, BEND2, RPL31P59, NLRP4, RP11-51C14.1, POU5F1B, RP11-1O7.1, SPATA31C1, RP11-346I3.2, RPL34P3, RPL34P1, RBMX2P3,
RP11-753E22.2, RP13-235E23.1, RPL17P22, IL4, AC004019.10, RPL15, SEPTIN7P8, AC010886.2, PDCD10, RP5-1158E12.2, LRTOMT, STK33P1, SOSTDC1, ENY2, RPS14, RPL3P13, RP11-106M7.4, ATP5PFP1, FBXO36, PTMAP5, RPL26P37, NAP1L1P3, RP11-166J22.1, RP11-481K9.4, HMGN2P40
